# hypothalamus (part 6 of 9)

Organism: Mus musculus
Source: Alliance of Genome Resources curated wild-type expression
Aspect: anatomical structure
Further genes annotated only to more specific terms: 372

Genes expressed here, continued:
- Leprotl1: (TS28, knock-in reporter) PMID:24194600
- Cbln3: (TS23, RNA in situ) PMID:16602821; (TS28, RNA in situ) PMID:16602821; 1 more
- Lancl1: (TS22, RNA in situ) PMID:14681479
- Sh3rf1: (TS21, RNA in situ) PMID:15618518
- Vax1: (TS21, RNA in situ) PMID:9636075; (TS21, RNA in situ) PMID:15618518; 5 more
- Nos1ap: (TS28, knock-in reporter) PMID:24194600
- Washc3: (TS23, RNA in situ) PMID:16602821; (TS28, RNA in situ) PMID:16602821
- Ap3s2: (TS28, knock-in reporter) PMID:24194600
- Arc: (TS28, RNA in situ) PMID:16602821; (TS23, RNA in situ) PMID:16602821
- Dusp1: (TS22, RNA in situ) PMID:14681479; (TS28, RNA in situ) PMID:16602821; 1 more
- Mdk (midkine): (TS22, RNA in situ) PMID:14681479; (TS23, RNA in situ) PMID:16602821; 1 more
- Tut1: (TS27, RNA in situ) PMID:16033648
- Ulk2: (TS22, RNA in situ) PMID:14681479
- Cisd2: (TS23, RNA in situ) PMID:16602821; (TS28, RNA in situ) PMID:16602821
- Ptp4a1: (TS22, RNA in situ) PMID:10194868; (TS26, RNA in situ) PMID:10194868; 1 more
- Cntn3: (TS22, RNA in situ) PMID:14681479
- Sbk1: (TS22, RNA in situ) PMID:14681479
- Ramp1: (TS28, knock-in reporter) PMID:24194600
- Ptprt (protein tyrosine phosphatase receptor type T): (TS22, RNA in situ) PMID:14681479; (TS22, RNA in situ) PMID:17953485
- Ldb3: (TS22, RNA in situ) PMID:14681479
- Atmin: (TS28, RNA in situ) PMID:16602821; (TS23, RNA in situ) PMID:16602821
- Atrip: (TS28, knock-in reporter) PMID:24194600
- Ska2: (TS28, knock-in reporter) PMID:24194600
- Adcy2: (TS23, RNA in situ) PMID:16602821; (TS22, RNA in situ) PMID:14681479; 2 more
- Fam13b: (TS28, knock-in reporter) PMID:24194600
- Rft1: (TS28, knock-in reporter) PMID:24194600
- Rxrg (retinoid X receptor gamma): (TS21, RNA in situ) PMID:8199055; (TS21, RNA in situ) PMID:15618518; 3 more
- Papola: (TS22, RNA in situ) PMID:14681479
- Tia1: (TS27, RNA in situ) PMID:16033648
- Zrsr2-ps1: (TS27, RNA in situ) PMID:16033648
- Bmal1: (TS27, RNA in situ) PMID:15618518; (TS28, western) PMID:41501308
- Ddc: (TS22, RNA in situ) PMID:14681479
- Nudt21: (TS27, RNA in situ) PMID:16033648; (TS28, RNA in situ) PMID:16602821; 2 more
- Marchf3 (membrane associated ring-CH-type finger 3): (TS28, knock-in reporter) PMID:24194600
- Stat5b: (TS21, RNA in situ) PMID:15618518
- Pfkl: (TS22, RNA in situ) PMID:14681479; (TS22, RNA in situ) PMID:17626619
- Lifr: (TS28, RT-PCR) PMID:17299136
- Ghsr: (TS28, knock-in reporter) PMID:24194600
- Agl: (TS22, RNA in situ) PMID:14681479
- Kera: (TS23, RNA in situ) PMID:16602821; (TS28, RNA in situ) PMID:16602821
- Got2: (TS22, RNA in situ) PMID:14681479
- Pld1: (TS22, RNA in situ) PMID:14681479
- Zfp39: (TS21, RNA in situ) PMID:15618518
- Robo3 (roundabout guidance receptor 3): (TS21, RNA in situ) PMID:18617019; (TS20, RNA in situ) PMID:18617019; 2 more
- Arnt2: (TS27, RNA in situ) PMID:15618518; (TS27, RNA in situ) PMID:12502753; 4 more
- Ephb6: (TS22, RNA in situ) PMID:14681479; (TS28, RNA in situ) PMID:16602821; 1 more
- Htr4: (TS28, RNA in situ) PMID:16602821; (TS23, RNA in situ) PMID:16602821; 1 more
- Lingo1: (TS28, western) PMID:18186492; (TS28, RNA in situ) PMID:16602821; 1 more
- Agt: (TS28, RNA in situ) PMID:16602821; (TS23, RNA in situ) PMID:16602821
- Snw1: (TS22, RNA in situ) PMID:14681479
- Hspb7: (TS22, RNA in situ) PMID:14681479
- Wdr46: (TS28, RNA in situ) PMID:16602821; (TS23, RNA in situ) PMID:16602821
- Spin1: (TS28, knock-in reporter) PMID:24194600
- Kif17: (TS28, RNA in situ) PMID:16602821; (TS23, RNA in situ) PMID:16602821
- Calu: (TS28, RNA in situ) PMID:16602821; (TS23, RNA in situ) PMID:16602821
- Rin1: (TS28, knock-in reporter) PMID:24194600
- Hmgn1: (TS22, RNA in situ) PMID:14681479
- Mllt3: (TS28, knock-in reporter) PMID:24194600
- Ccl2: (TS28, RNA in situ) PMID:16602821; (TS23, RNA in situ) PMID:16602821
- Vps13b: (TS28, RT-PCR) PMID:37573958
- Ciao1: (TS21, RNA in situ) PMID:15618518
- Acot1: (TS22, RNA in situ) PMID:14681479
- Pacsin3: (TS23, RNA in situ) PMID:16602821; (TS28, RNA in situ) PMID:16602821
- Zic4: (TS28, RNA in situ) PMID:16602821; (TS21, RNA in situ) PMID:21525287; 2 more
- Clock: (TS28, western) PMID:41501308; (TS22, RNA in situ) PMID:14681479
- Csnk1a1: (TS23, RNA in situ) PMID:21267068
- Flrt2: (TS28, RNA in situ) PMID:16602821; (TS23, RNA in situ) PMID:16602821
- Sipa1l1: (TS28, knock-in reporter) PMID:24194600
- Rer1: (TS28, knock-in reporter) PMID:24194600
- Foxd1 (forkhead box D1): (TS21, RNA in situ) PMID:7815060; (TS23, RNA in situ) PMID:16602821; 5 more
- Tulp3: (TS28, knock-in reporter) PMID:24194600
- Clybl: (TS22, RNA in situ) PMID:14681479
- Pcca (propionyl-Coenzyme A carboxylase, alpha polypeptide): (TS22, RNA in situ) PMID:14681479
- Pdxp: (TS22, RNA in situ) PMID:14681479
- Akap6: (TS28, RNA in situ) PMID:16602821; (TS23, RNA in situ) PMID:16602821
- Neurod4: (TS22, RNA in situ) PMID:17953485; (TS22, RNA in situ) PMID:14681479; 1 more
- Borcs6: (TS28, knock-in reporter) PMID:24194600
- Bbs1: (TS23, RNA in situ) PMID:16602821; (TS28, RNA in situ) PMID:16602821
- Foxb2: (TS28, RNase protection) PMID:8861101; (TS22, RNA in situ) PMID:14681479
- Slc75a1: (TS28, knock-in reporter) PMID:24194600
- Tra2b: (TS27, RNA in situ) PMID:16033648
- Tle5: (TS22, RNA in situ) PMID:14681479; (TS23, RNA in situ) PMID:21267068
- Cpne5: (TS21, RNA in situ) PMID:18614158
- Dbnl: (TS28, RNA in situ) PMID:16602821; (TS23, RNA in situ) PMID:16602821
- Dkk1: (TS23, RNA in situ) PMID:21267068; (TS22, RNA in situ) PMID:14681479
- Ptprd: (TS28, immunohistochemistry) PMID:27026654; (TS28, western) PMID:27026654; 1 more
- Dgcr2: (TS28, RNA in situ) PMID:16602821; (TS23, RNA in situ) PMID:16602821
- Trip13: (TS22, RNA in situ) PMID:14681479; (TS28, knock-in reporter) PMID:24194600
- A1cf: (TS27, RNA in situ) PMID:16033648
- Dlx5: (TS27, RNA in situ) PMID:15618518; (TS21, RNA in situ) PMID:21525287; 7 more
- Tub: (TS24, RNA in situ) PMID:9700199; (TS20, RNA in situ) PMID:9700199; 1 more
- Hira (histone cell cycle regulator): (TS23, RNA in situ) PMID:16602821; (TS28, RNA in situ) PMID:16602821
- Igf2: (TS22, RNA in situ) PMID:14681479
- Smc2: (TS22, RNA in situ) PMID:14681479
- Atxn7: (TS28, immunohistochemistry) PMID:12039035
- Dicer1: (TS28, knock-in reporter) PMID:24194600
- Glycam1: (TS28, RNA in situ) PMID:16602821; (TS23, RNA in situ) PMID:16602821
- Cdc40: (TS27, RNA in situ) PMID:16033648
- Ppm1e: (TS28, RNA in situ) PMID:16602821; (TS23, RNA in situ) PMID:16602821
- Nxf7: (TS27, RNA in situ) PMID:16033648
- Grp: (TS22, RNA in situ) PMID:14681479
- Adcyap1: (TS28, knock-in reporter) PMID:25071457; (TS28, RNA in situ) PMID:16602821; 1 more
- St8sia1: (TS22, RNA in situ) PMID:14681479
- Dpyd: (TS23, RNA in situ) PMID:21267068
- Nae1: (TS28, RNA in situ) PMID:16602821; (TS23, RNA in situ) PMID:16602821
- Atg16l1: (TS23, RNA in situ) PMID:16602821; (TS28, RNA in situ) PMID:16602821
- Rnf2: (TS21, RNA in situ) PMID:16786585; (TS21, RNA in situ) PMID:15618518
- Wnt9a: (TS23, RNA in situ) PMID:21267068; (TS22, RNA in situ) PMID:14681479
- Pmepa1: (TS28, knock-in reporter) PMID:24194600
- Slc4a8: (TS22, RNA in situ) PMID:14681479; (TS23, RNA in situ) PMID:21267068
- Slc6a11: (TS23, RNA in situ) PMID:21267068; (TS28, knock-in reporter)
- Rubcn: (TS23, RNA in situ) PMID:16602821; (TS28, RNA in situ) PMID:16602821
- Trpv6: (TS23, RNA in situ) PMID:16602821; (TS28, RNA in situ) PMID:16602821
- Txnip: (TS22, RNA in situ) PMID:14681479
- Tppp (tubulin polymerization promoting protein): (TS28, knock-in reporter) PMID:24194600
- G3bp1: (TS22, RNA in situ) PMID:14681479; (TS28, knock-in reporter) PMID:24194600
- Pafah1b3: (TS28, RNA in situ) PMID:22522921; (TS28, RNA in situ) PMID:16602821; 4 more
- Furin: (TS28, knock-in reporter) PMID:24194600
- Gata1 (GATA binding protein 1): (TS22, RNA in situ) PMID:14681479
- Slc29a4: (TS28, RNA in situ) PMID:17408864; (TS28, immunohistochemistry) PMID:17408864; 1 more
- Shc4: (TS24, RNA in situ) PMID:22948967
- Ipo8: (TS28, RNA in situ) PMID:16602821; (TS23, RNA in situ) PMID:16602821; 1 more
- Intu: (TS23, RNA in situ) PMID:16602821; (TS28, RNA in situ) PMID:16602821
- Srsf1: (TS28, RNA in situ) PMID:16602821; (TS23, RNA in situ) PMID:16602821
- Glrx3: (TS28, knock-in reporter) PMID:24194600
- Epb41l3: (TS28, RNA in situ) PMID:16602821; (TS23, RNA in situ) PMID:16602821
- Slc38a10: (TS22, RNA in situ) PMID:14681479
- Mtcl3: (TS22, RNA in situ) PMID:14681479
- Gpr6: (TS23, RNA in situ) PMID:16602821; (TS28, knock-in reporter); 1 more
- Grk5 (G protein-coupled receptor kinase 5): (TS28, knock-in reporter)
- Akap1: (TS27, RNA in situ) PMID:16033648
- Trim21 (tripartite motif-containing 21): (TS23, RNA in situ) PMID:16602821; (TS28, RNA in situ) PMID:16602821
- Ntm: (TS28, RNA in situ) PMID:16602821; (TS22, RNA in situ) PMID:14681479; 1 more
- Fgf22: (TS28, knock-in reporter) PMID:24194600
- Rnpepl1: (TS28, RNA in situ) PMID:16602821; (TS23, RNA in situ) PMID:16602821
- Ezr: (TS26, RNA in situ) PMID:15465499; (TS21, RNA in situ) PMID:15465499; 6 more
- Srprb: (TS28, knock-in reporter) PMID:24194600
- Chic2 (cysteine-rich hydrophobic domain 2): (TS28, knock-in reporter) PMID:24194600
- Steap1: (TS28, RNA in situ) PMID:16602821; (TS23, RNA in situ) PMID:16602821
- Arpc1b: (TS23, RNA in situ) PMID:16602821; (TS28, RNA in situ) PMID:16602821
- Cntnap5b: (TS23, RNA in situ) PMID:18949514
- Zfp346 (zinc finger protein 346): (TS28, knock-in reporter) PMID:24194600
- Adcy8: (TS22, RNA in situ) PMID:17953485; (TS22, RNA in situ) PMID:14681479; 3 more
- Usp29 (ubiquitin specific peptidase 29): (TS28, RNA in situ) PMID:10958632
- Rnaseh1: (TS23, RNA in situ) PMID:16602821; (TS28, RNA in situ) PMID:16602821
- Cdc34 (cell division cycle 34): (TS28, knock-in reporter) PMID:24194600
- Kifc1: (TS22, RNA in situ) PMID:14681479
- Gins1 (GINS complex subunit 1): (TS22, RNA in situ) PMID:14681479
- Grin3a: (TS28, knock-in reporter) PMID:24194600
- Klf12: (TS21, RNA in situ) PMID:15618518
- Stx16: (TS28, knock-in reporter) PMID:24194600
- Pnrc1: (TS22, RNA in situ) PMID:14681479
- Homer2: (TS22, RNA in situ) PMID:32070057; (TS22, immunohistochemistry) PMID:32070057
- Camk2g: (TS28, RNA in situ) PMID:16602821; (TS22, RNA in situ) PMID:14681479; 1 more
- Babam2: (TS28, RNA in situ) PMID:16602821; (TS23, RNA in situ) PMID:16602821
- Snap25: (TS23, RNA in situ) PMID:16602821; (TS28, RNA in situ) PMID:16602821
- Ric8a: (TS28, knock-in reporter) PMID:24194600
- Nrtn: (TS23, RNA in situ) PMID:16602821; (TS28, RNA in situ) PMID:16602821
- Stk38: (TS28, knock-in reporter) PMID:24194600
- Gpr156: (TS28, knock-in reporter) PMID:24194600
- Dpf2: (TS21, RNA in situ) PMID:15618518; (TS23, RNA in situ) PMID:16602821; 2 more
- Adam11 (a disintegrin and metallopeptidase domain 11): (TS28, RNA in situ) PMID:16602821; (TS23, RNA in situ) PMID:16602821; 1 more
- Ehmt2: (TS22, RNA in situ) PMID:14681479
- Cer1: (TS22, RNA in situ) PMID:17953485; (TS22, RNA in situ) PMID:14681479
- Klhdc7a: (TS28, knock-in reporter) PMID:24194600
- Ank2: (TS28, RNA in situ) PMID:16602821; (TS23, RNA in situ) PMID:16602821
- Nbea: (TS28, RT-PCR) PMID:15071111
- Mdp1: (TS28, knock-in reporter) PMID:24194600
- Aspa: (TS28, RNA in situ) PMID:16602821; (TS23, RNA in situ) PMID:16602821
- Ahi1 (Abelson helper integration site 1): (TS26, immunohistochemistry) PMID:18785627; (TS27, immunohistochemistry) PMID:18785627; 4 more
- Glrb: (TS22, RNA in situ) PMID:14681479
- Acot7: (TS28, RNA in situ) PMID:16602821; (TS22, RNA in situ) PMID:14681479; 1 more
- Pgbd5: (TS22, RNA in situ) PMID:24180413
- Lrpap1: (TS28, RNA in situ) PMID:16602821; (TS23, RNA in situ) PMID:16602821
- Ccdc50: (TS28, RT-PCR) PMID:33277610
- Angptl4: (TS28, knock-in reporter) PMID:24194600
- Comt: (TS28, RNA in situ) PMID:16602821; (TS23, RNA in situ) PMID:16602821; 2 more
- Rnf10: (TS28, knock-in reporter) PMID:24194600
- Nol4l: (TS28, knock-in reporter) PMID:24194600
- Slc13a1: (TS28, RT-PCR) PMID:31202927
- Plp2: (TS28, RNA in situ) PMID:16602821; (TS23, RNA in situ) PMID:16602821
- Slc7a4: (TS23, RNA in situ) PMID:21267068
- Lynx1: (TS23, RNA in situ) PMID:16602821; (TS28, RNA in situ) PMID:16602821
- Alk: (TS23, RNA in situ) PMID:16602821; (TS22, immunohistochemistry) PMID:16458083; 1 more
- Hnrnph2: (TS27, RNA in situ) PMID:16033648
- Pde4dip: (TS22, RNA in situ) PMID:14681479
- Cib2: (TS28, knock-in reporter) PMID:24194600
- Hnrnpa1: (TS27, RNA in situ) PMID:16033648
- Pde4b: (TS22, RNA in situ) PMID:14681479
- Tph2: (TS23, RNA in situ) PMID:16602821; (TS28, RNA in situ) PMID:16602821
- Smc4: (TS22, RNA in situ) PMID:14681479
- Zfp821: (TS21, RNA in situ) PMID:15618518
- Avpr1b: (TS23, RNA in situ) PMID:16602821; (TS28, RNA in situ) PMID:16602821
- Pip4k2a: (TS28, RNA in situ) PMID:15018809
- Ascc2: (TS28, knock-in reporter) PMID:24194600
- Foxp3: (TS23, RNA in situ) PMID:16602821; (TS28, RNA in situ) PMID:16602821
- Gnrh1: (TS26, immunohistochemistry) PMID:9593910; (TS28, RT-PCR) PMID:16537498; 9 more
- Dpysl4: (TS22, RNA in situ) PMID:14681479
- Ndfip2: (TS28, RNA in situ) PMID:16602821; (TS23, RNA in situ) PMID:16602821
- Evx1: (TS23, RNA in situ) PMID:16602821; (TS28, RNA in situ) PMID:16602821
- Vps72: (TS27, RNA in situ) PMID:15618518; (TS21, RNA in situ) PMID:15618518; 2 more
- Smad6 (SMAD family member 6): (TS23, RNA in situ) PMID:16602821; (TS28, RNA in situ) PMID:16602821
- Mccc1: (TS22, RNA in situ) PMID:14681479
- Ints12: (TS28, knock-in reporter) PMID:24194600
- Meis2: (TS21, RNA in situ) PMID:15618518; (TS22, RNA in situ) PMID:9337138; 1 more
- Ago2: (TS27, RNA in situ) PMID:16033648
- Polr1d: (TS22, RNA in situ) PMID:14681479
- Ghitm: (TS22, RNA in situ) PMID:14681479
- Spock3: (TS23, RNA in situ) PMID:16602821; (TS28, RNA in situ) PMID:16602821
- Brd2 (bromodomain containing 2): (TS21, RNA in situ) PMID:15618518; (TS27, RNA in situ) PMID:15618518
- F2rl1: (TS28, RT-PCR) PMID:20152175; (TS28, RNA in situ) PMID:16602821; 1 more
- Atxn2: (TS28, immunohistochemistry) PMID:9668173
- Sfrp2: (TS23, RNA in situ) PMID:21267068; (TS22, RNA in situ) PMID:14681479
- Unc13b: (TS23, RNA in situ) PMID:16602821; (TS28, RNA in situ) PMID:16602821
- Esrrg: (TS28, knock-in reporter); (TS21, RNA in situ) PMID:15618518
- Daam2: (TS28, knock-in reporter) PMID:24194600
- Ipp: (TS28, knock-in reporter) PMID:24194600
- Ankfn1: (TS28, RT-PCR)
- Magel2: (TS20, RNA in situ) PMID:20876615; (TS20, RNA in situ) PMID:10915770; 2 more
- Mef2c: (TS23, immunohistochemistry) PMID:9188042; (TS23, RNA in situ) PMID:16602821; 3 more
- Map2k1: (TS22, RNA in situ) PMID:14681479
- Npy5r: (TS28, RNA in situ) PMID:16602821; (TS23, RNA in situ) PMID:16602821
- Pdss2: (TS28, knock-in reporter) PMID:24194600
- Tnk2: (TS28, RNA in situ) PMID:16602821; (TS28, RNA in situ) PMID:16750431; 7 more
- Foxn1: (TS23, RNA in situ) PMID:16602821; (TS28, RNA in situ) PMID:16602821
- Ern2: (TS28, RNA in situ) PMID:16602821; (TS23, RNA in situ) PMID:16602821
- Sdc4: (TS28, knock-in reporter) PMID:24194600
- Kpna4: (TS22, RNA in situ) PMID:14681479
- Epha2: (TS23, RNA in situ) PMID:16602821; (TS28, RNA in situ) PMID:16602821
- Bdh1: (TS22, RNA in situ) PMID:14681479
- Calm3: (TS22, RNA in situ) PMID:14681479
- Ensa: (TS23, RNA in situ) PMID:16602821; (TS28, RNA in situ) PMID:16602821
- Tspan18: (TS28, knock-in reporter) PMID:24194600
- Tmod2: (TS28, knock-in reporter) PMID:24194600
- Csn3: (TS23, RNA in situ) PMID:16602821; (TS28, RNA in situ) PMID:16602821
- Bnip3l: (TS28, RNA in situ) PMID:16602821; (TS23, RNA in situ) PMID:16602821
- Hepacam: (TS22, RNA in situ) PMID:17953485; (TS22, RNA in situ) PMID:14681479
- Ctnnb1: (TS23, RNA in situ) PMID:21267068; (TS22, RNA in situ) PMID:14681479
- Map2: (TS28, immunohistochemistry) PMID:15381924; (TS20, immunohistochemistry) PMID:14643685; 4 more
- Fgfr4: (TS23, RNA in situ) PMID:16602821; (TS28, RNA in situ) PMID:16602821; 1 more
- Atp6v1g2: (TS22, RNA in situ) PMID:14681479
- Tac1: (TS22, immunohistochemistry) PMID:10803593; (TS22, RNA in situ) PMID:17953485; 2 more
- Dhx30: (TS28, knock-in reporter) PMID:24194600; (TS27, RNA in situ) PMID:16033648
- Pax6: (TS28, RNA in situ) PMID:16602821; (TS20, RNA in situ) PMID:8951061; 9 more
- Svop: (TS28, RT-PCR) PMID:19013223; (TS22, RNA in situ) PMID:14681479
- Adnp: (TS28, RNA in situ) PMID:16602821; (TS23, RNA in situ) PMID:16602821
- Ap4e1: (TS28, knock-in reporter) PMID:24194600
- Ankrd54: (TS23, RNA in situ) PMID:16602821; (TS28, RNA in situ) PMID:16602821
- Chl1: (TS23, RNA in situ) PMID:16602821; (TS28, RNA in situ) PMID:16602821
- Zyx: (TS21, RNA in situ) PMID:15618518; (TS21, RNA in situ) PMID:21525287
- Lhx6: (TS23, RNA in situ) PMID:16602821; (TS24, RNA in situ) PMID:20436479; 7 more
- Pgk1: (TS28, RT-PCR) PMID:8156917; (TS22, RNA in situ) PMID:14681479
- Ntaq1: (TS28, knock-in reporter) PMID:24194600
- Grm4: (TS23, RNA in situ) PMID:16602821; (TS28, RNA in situ) PMID:16602821
- Actg1: (TS28, RNA in situ) PMID:16602821; (TS23, RNA in situ) PMID:16602821
- Tkt: (TS22, RNA in situ) PMID:14681479
- Ceacam14: (TS28, RNA in situ) PMID:16602821; (TS23, RNA in situ) PMID:16602821
- Akt3: (TS28, RNA in situ) PMID:16602821; (TS23, RNA in situ) PMID:16602821
- Cacng3: (TS28, RNA in situ) PMID:16602821; (TS23, RNA in situ) PMID:16602821
- Sart3: (TS27, RNA in situ) PMID:16033648
- Dab2: (TS23, RNA in situ) PMID:16602821; (TS28, RNA in situ) PMID:16602821
- Pgam1: (TS22, RNA in situ) PMID:14681479
- Pmch: (TS22, RNA in situ) PMID:14681479; (TS28, RNA in situ) PMID:20436479
- Smarca4: (TS21, RNA in situ) PMID:15618518
- Nkx2-1: (TS28, RNA in situ) PMID:16602821; (TS21, RNA in situ) PMID:15618518; 14 more
- Nptx1: (TS28, RNA in situ) PMID:16602821; (TS23, RNA in situ) PMID:16602821
- Adcy5: (TS22, RNA in situ) PMID:14681479; (TS28, RNA in situ) PMID:16615126
- Drd2: (TS22, RNA in situ) PMID:14681479; (TS23, RNA in situ) PMID:16602821; 1 more
- Tcf7: (TS22, RNA in situ) PMID:14681479; (TS23, RNA in situ) PMID:21267068
- Arhgef7: (TS23, RNA in situ) PMID:16602821; (TS28, RNA in situ) PMID:16602821
- Extl3: (TS24, RNA in situ) PMID:15246697; (TS22, RNA in situ) PMID:15246697; 1 more
- Sap18: (TS27, RNA in situ) PMID:15618518
- Oosp2 (oocyte secreted protein 2): (TS23, RNA in situ) PMID:16602821; (TS28, RNA in situ) PMID:16602821
- Limk2: (TS22, immunohistochemistry) PMID:16399995; (TS23, RNA in situ) PMID:23519094; 1 more
- Mvk: (TS22, RNA in situ) PMID:14681479
- Rbm41: (TS27, RNA in situ) PMID:16033648
- Nexmif: (TS20, RNA in situ) PMID:19524067; (TS22, RNA in situ) PMID:22531377
- Mapk3: (TS22, RNA in situ) PMID:14681479
- Slc22a17: (TS28, RNA in situ) PMID:16602821; (TS22, RNA in situ) PMID:14681479; 1 more
- Fbxl20: (TS28, knock-in reporter) PMID:24194600
- Rbmx: (TS27, RNA in situ) PMID:16033648
- Actr5: (TS28, knock-in reporter) PMID:24194600
- Tmem132d: (TS22, RNA in situ) PMID:35690356
- B3galt5: (TS28, knock-in reporter)
- Yod1: (TS28, knock-in reporter) PMID:24194600
- E2f8: (TS23, RNA in situ) PMID:16602821; (TS28, RNA in situ) PMID:16602821
- Atp6v1h: (TS22, RNA in situ) PMID:14681479
- Prmt3: (TS23, RNA in situ) PMID:16602821; (TS28, RNA in situ) PMID:16602821; 1 more
- Prpf18: (TS27, RNA in situ) PMID:16033648
- Fads2: (TS22, RNA in situ) PMID:14681479
- Dock2 (dedicator of cyto-kinesis 2): (TS28, RNA in situ) PMID:16602821; (TS23, RNA in situ) PMID:16602821
- Rab23: (TS23, RNA in situ) PMID:16602821; (TS28, knock-in reporter) PMID:24194600; 1 more
- Npy: (TS27, immunohistochemistry) PMID:10880989; (TS23, immunohistochemistry) PMID:10022198
- Zfp516: (TS22, RNA in situ) PMID:14681479
- Tmem132a: (TS22, RNA in situ) PMID:35690356; (TS28, knock-in reporter) PMID:24194600
- Podxl: (TS28, RNA in situ) PMID:15661640; (TS24, RNA in situ) PMID:15661640; 2 more
- Cdon: (TS23, RNA in situ) PMID:16602821; (TS28, RNA in situ) PMID:16602821
- Ngfr: (TS28, RNA in situ) PMID:16602821; (TS23, RNA in situ) PMID:16602821; 1 more
- Igf2bp1: (TS20, RNA in situ) PMID:20436479; (TS27, RNA in situ) PMID:16033648
- Pabpn1: (TS23, RNA in situ) PMID:16602821; (TS27, RNA in situ) PMID:16033648; 1 more
- Adat1: (TS22, RNA in situ) PMID:14681479
- D16Ertd472e: (TS22, RNA in situ) PMID:14681479
- Slc35h1: (TS23, RNA in situ) PMID:16602821; (TS28, knock-in reporter) PMID:24194600; 1 more
- Npy1r: (TS28, RNA in situ) PMID:9722158
- Dclre1b: (TS27, RNA in situ) PMID:16033648
- Kctd13 (potassium channel tetramerisation domain containing 13): (TS28, RNA in situ) PMID:16602821; (TS23, RNA in situ) PMID:16602821
- Api5: (TS28, RNA in situ) PMID:16602821; (TS23, RNA in situ) PMID:16602821
- Slc16a14: (TS22, RNA in situ) PMID:14681479; (TS23, RNA in situ) PMID:21267068
- Igdcc3: (TS23, RNA in situ) PMID:16602821; (TS28, RNA in situ) PMID:16602821
- Htr2a (5-hydroxytryptamine (serotonin) receptor 2A): (TS28, RNA in situ) PMID:16602821
- Vps26c: (TS22, RNA in situ) PMID:14681479
- Cdh3: (TS28, RNA in situ) PMID:16602821
- Cdh22: (TS28, RNA in situ) PMID:20723620; (TS28, RNA in situ) PMID:16602821; 1 more
- Akap8l: (TS28, RNA in situ) PMID:16602821; (TS23, RNA in situ) PMID:16602821
- Agpat5: (TS22, RNA in situ) PMID:14681479
- Slc61a1: (TS28, RT-PCR) PMID:27272503
- Slc16a6 (solute carrier family 16 (monocarboxylic acid transporters), member 6): (TS28, RNA in situ) PMID:16602821; (TS23, RNA in situ) PMID:16602821
- Nr4a3: (TS21, RNA in situ) PMID:15618518
- Itm2b: (TS28, RNA in situ) PMID:16602821; (TS23, RNA in situ) PMID:16602821
- Slc29a1: (TS28, RNA in situ) PMID:16602821; (TS23, RNA in situ) PMID:16602821
- Srgap2: (TS23, RNA in situ) PMID:16602821; (TS28, RNA in situ) PMID:16602821
- Pcsk5: (TS28, knock-in reporter) PMID:24194600
- Cmklr2: (TS28, knock-in reporter) PMID:24194600
- Bmyc: (TS28, RNA in situ) PMID:16602821; (TS23, RNA in situ) PMID:16602821
- Fbln5: (TS28, RNA in situ) PMID:16602821
- Ccdc180: (TS28, knock-in reporter) PMID:24194600
- Cmklr1: (TS28, RNA in situ) PMID:16602821; (TS23, RNA in situ) PMID:16602821
- Ebf2: (TS23, RNA in situ) PMID:16602821; (TS20, RNA in situ) PMID:9389446; 2 more
- Btg4: (TS23, RNA in situ) PMID:16602821; (TS28, RNA in situ) PMID:16602821
- Hgf: (TS28, RNA in situ) PMID:16602821; (TS23, RNA in situ) PMID:16602821
- Cda: (TS22, RNA in situ) PMID:14681479
- Prpf3: (TS27, RNA in situ) PMID:16033648
- Hsf1: (TS28, knock-in reporter) PMID:24194600
- Hibadh: (TS28, knock-in reporter) PMID:24194600; (TS28, RNA in situ) PMID:16602821
- Cables1: (TS23, RNA in situ) PMID:16602821; (TS28, RNA in situ) PMID:16602821
- Vim: (TS22, RNA in situ) PMID:14681479; (TS21, immunohistochemistry) PMID:18231966
- Pkp4: (TS28, knock-in reporter) PMID:24194600
- Stx18: (TS28, knock-in reporter) PMID:24194600
- Map3k5: (TS23, RNA in situ) PMID:16602821; (TS28, RNA in situ) PMID:16602821; 1 more
- Igfbp2: (TS28, RNA in situ) PMID:16602821; (TS23, RNA in situ) PMID:16602821
- Ajap1: (TS28, knock-in reporter) PMID:24194600
- Panx3: (TS28, RT-PCR) PMID:31202927
- Cdkl4: (TS28, knock-in reporter) PMID:24194600
- Idh3a: (TS22, RNA in situ) PMID:14681479
- Htr1a: (TS24, RNA in situ) PMID:16824687; (TS22, RNA in situ) PMID:16824687; 3 more
- Ctsc: (TS28, RNA in situ) PMID:16602821; (TS23, RNA in situ) PMID:16602821
- Bche: (TS22, RNA in situ) PMID:14681479
- Enc1: (TS23, RNA in situ) PMID:16602821; (TS28, RNA in situ) PMID:16602821; 1 more
- Dvl3: (TS23, RNA in situ) PMID:21267068; (TS25, RNA in situ) PMID:16487141; 1 more
- Tada1: (TS28, knock-in reporter) PMID:24194600
- Cdca5: (TS28, knock-in reporter) PMID:24194600; (TS22, RNA in situ) PMID:14681479
- Serf1: (TS23, RNA in situ) PMID:16602821; (TS28, RNA in situ) PMID:16602821
- Cst3: (TS23, RNA in situ) PMID:16602821; (TS28, RNA in situ) PMID:16602821
- Efna5: (TS28, RNA in situ) PMID:16602821; (TS27, RNA in situ) PMID:10781950; 11 more
- Gprin1: (TS27, RNA in situ) PMID:18729205; (TS25, RNA in situ) PMID:18729205; 1 more
- Disc1: (TS28, immunohistochemistry) PMID:15381924; (TS22, immunohistochemistry) PMID:15381924
- Fbxl5: (TS28, RNA in situ) PMID:16602821; (TS23, RNA in situ) PMID:16602821
- Cry2: (TS22, RNA in situ) PMID:14681479
- Trdmt1: (TS28, knock-in reporter) PMID:24194600
- Gucy1a1: (TS22, RNA in situ) PMID:14681479
- Atp7b: (TS22, RNA in situ) PMID:14681479
- Pcp4: (TS27, RNA in situ) PMID:12609609; (TS22, RNA in situ) PMID:14681479; 3 more
- Itln1: (TS28, immunohistochemistry) PMID:15222482
- Uqcrq: (TS28, RNA in situ) PMID:16901643
- Macrod2: (TS28, western) PMID:30227424
- Chrna3: (TS28, RNA in situ) PMID:16602821; (TS23, RNA in situ) PMID:16602821
- Cnih3: (TS22, RNA in situ) PMID:14681479
- Tbc1d24: (TS28, knock-in reporter) PMID:24194600
- Parg: (TS28, knock-in reporter) PMID:24194600
- Prmt1: (TS27, RNA in situ) PMID:16033648
- Pcdhg: (TS22, RNA in situ) PMID:14681479
- Rmst: (TS28, northern) PMID:20062813
- Eif4ebp1: (TS28, RNA in situ) PMID:16602821; (TS23, RNA in situ) PMID:16602821
- Hoxc5 (homeobox C5): (TS23, RNA in situ) PMID:16602821; (TS28, RNA in situ) PMID:16602821
- Nfib: (TS21, immunohistochemistry) PMID:18335562; (TS20, immunohistochemistry) PMID:18335562; 2 more
- Mpp2: (TS28, knock-in reporter) PMID:24194600
- Actl6a: (TS28, RNA in situ) PMID:16602821; (TS23, RNA in situ) PMID:16602821
- Mlst8 (MTOR associated protein, LST8 homolog (S. cerevisiae)): (TS28, RNA in situ) PMID:16602821; (TS23, RNA in situ) PMID:16602821
- Ilf3: (TS27, RNA in situ) PMID:16033648
- Elf4: (TS22, RNA in situ) PMID:14681479
- Nkx3-2: (TS28, RNA in situ) PMID:16602821; (TS23, RNA in situ) PMID:16602821; 1 more
- Aacs: (TS22, RNA in situ) PMID:14681479
- Sp5: (TS28, knock-in reporter) PMID:24194600
- Drc8: (TS28, knock-in reporter) PMID:24194600
- Phox2a (paired-like homeobox 2a): (TS21, RNA in situ) PMID:15618518; (TS27, RNA in situ) PMID:15618518
- Pbk: (TS22, RNA in situ) PMID:14681479
- Fem1a: (TS23, RNA in situ) PMID:16602821; (TS28, RNA in situ) PMID:16602821
- Slc14a2: (TS22, RNA in situ) PMID:14681479
- Aurkaip1: (TS22, RNA in situ) PMID:14681479
- Sars1 (seryl-tRNA synthetase 1): (TS28, knock-in reporter) PMID:24194600
- Ctso (cathepsin O): (TS28, knock-in reporter) PMID:24194600
- Cdo1: (TS22, RNA in situ) PMID:14681479
- Nanos1: (TS28, RNA in situ) PMID:16602821; (TS23, RNA in situ) PMID:16602821
- Drosha: (TS28, RNA in situ) PMID:16602821; (TS23, RNA in situ) PMID:16602821
- Atp5f1b: (TS23, RNA in situ) PMID:16602821; (TS28, RNA in situ) PMID:16602821
- Macir: (TS28, knock-in reporter) PMID:24194600
- Nr5a1 (nuclear receptor subfamily 5, group A, member 1): (TS20, RNA in situ) PMID:20436479; (TS22, RNA in situ) PMID:8058073; 4 more
- Isl1: (TS21, RNA in situ) PMID:21525287; (TS21, RNA in situ) PMID:15618518; 6 more
- Ppp1r26: (TS28, knock-in reporter) PMID:24194600
- Hsd3b6: (TS22, RNA in situ) PMID:14681479
- Islr2: (TS22, RNA in situ) PMID:14681479; (TS28, RT-PCR) PMID:19123979
- Rps6ka1: (TS23, RNA in situ) PMID:16602821; (TS28, RNA in situ) PMID:16602821
- Resp18: (TS28, RNA in situ) PMID:16602821; (TS28, knock-in reporter) PMID:24194600; 2 more
- Slk: (TS22, immunohistochemistry) PMID:12480135
- Strn4: (TS28, knock-in reporter) PMID:24194600
- Slco1c1: (TS28, RNA in situ) PMID:16602821; (TS23, RNA in situ) PMID:16602821
- Slc13a2: (TS22, RNA in situ) PMID:14681479; (TS23, RNA in situ) PMID:21267068
- Cep126: (TS28, knock-in reporter) PMID:24194600
- Pcsk1n: (TS22, RNA in situ) PMID:14681479
- Hdac10: (TS23, RNA in situ) PMID:16602821; (TS28, RNA in situ) PMID:16602821; 1 more
- Anpep (alanyl aminopeptidase, membrane): (TS22, RNA in situ) PMID:14681479
- Adck2: (TS28, knock-in reporter) PMID:24194600
- Camta2: (TS23, RNA in situ) PMID:21267068
- Vegfb (vascular endothelial growth factor B): (TS28, RNA in situ) PMID:16602821; (TS23, RNA in situ) PMID:16602821
- Skp1: (TS27, RNA in situ) PMID:15618518
- Ces2g: (TS22, RNA in situ) PMID:14681479
- Syt6: (TS22, RNA in situ) PMID:14681479; (TS22, RNA in situ) PMID:17953485
- Cib1: (TS28, knock-in reporter) PMID:24194600
- Fdps: (TS22, RNA in situ) PMID:14681479
- 2610042L04Rik: (TS26, RNA in situ) PMID:15870395; (TS28, RT-PCR) PMID:15870395
- Ring1: (TS21, RNA in situ) PMID:16786585
- Scrt1: (TS23, RNA in situ) PMID:16602821; (TS28, RNA in situ) PMID:16602821

Identifier: EMAPA:17536
Parent terms: part of diencephalon
Child terms with annotated genes: hypothalamus mantle layer (408); hypothalamus marginal layer (3); hypothalamus ventricular layer (465); hypothalamic nucleus (192); hypothalamus lateral zone (43); hypothalamus medial zone (151); hypothalamus periventricular zone (135); hypothalamus vascular element (1); hypothalamus subventricular zone (4); preoptic area (129); hypothalamus periventricular region (9); mammillary area (86)
